microRNA: mmu-miR-684
Species: Mus musculus
Database: DIANA-TarBase v9

Targets supported by HITS-CLIP (2):
Nipal4, Zswim6
